Organism: Candida dubliniensis CD36
Source: Gene Ontology annotations
Aspect: cellular component
Evidence codes: IEA electronic annotation

Genes annotated directly (1):
- KAR3 (Kar3p): located in, IEA

GO term: mitotic spindle pole
Either of the ends of a mitotic spindle, a spindle that forms as part of mitosis, where spindle microtubules are organized; usually contains a microtubule organizing center and accessory molecules, spindle microtubules and astral microtubules.
Identifier: GO:0097431
Parent terms: is a spindle pole; part of mitotic spindle
